microRNA set: regulation of stress-activated MAPK cascade (GO:0032872)
Species: Homo sapiens
Database: miEAA, GO Annotations indirect mature

microRNAs (337):
hsa-miR-203a-3p, hsa-miR-92a-2-5p, hsa-miR-98-5p, hsa-miR-548aq-5p, hsa-miR-769-5p, hsa-miR-4659a-3p, hsa-miR-92b-3p, hsa-miR-4666a-3p, hsa-miR-1285-3p, hsa-miR-6855-5p, hsa-miR-603, hsa-miR-1304-3p, hsa-miR-4701-5p, hsa-miR-1307-3p, hsa-miR-106b-5p, hsa-miR-4761-3p, hsa-miR-889-3p, hsa-miR-4741, hsa-miR-4430, hsa-miR-4420, hsa-miR-20b-5p, hsa-miR-4295, hsa-miR-4685-3p, hsa-miR-5571-5p, hsa-miR-5590-3p,
hsa-miR-363-3p, hsa-miR-508-5p, hsa-miR-519b-3p, hsa-miR-504-3p, hsa-miR-204-5p, hsa-miR-615-3p, hsa-miR-4514, hsa-miR-130a-3p, hsa-miR-548ab, hsa-miR-1915-3p, hsa-miR-6867-3p, hsa-miR-4708-5p, hsa-miR-27a-5p, hsa-miR-4297, hsa-miR-8485, hsa-miR-301a-3p, hsa-miR-25-3p, hsa-miR-3187-3p, hsa-miR-4675, hsa-miR-939-3p, hsa-miR-668-3p, hsa-miR-451b, hsa-miR-6507-5p, hsa-miR-423-3p, hsa-miR-5000-5p,
hsa-miR-548o-5p, hsa-miR-1255b-5p, hsa-miR-5698, hsa-miR-573, hsa-miR-6758-5p, hsa-miR-4795-5p, hsa-miR-3927-5p, hsa-miR-484, hsa-miR-106a-5p, hsa-miR-6813-5p, hsa-miR-454-5p, hsa-miR-181a-5p, hsa-miR-132-3p, hsa-miR-7856-5p, hsa-miR-214-3p, hsa-miR-6862-5p, hsa-miR-100-3p, hsa-miR-4638-5p, hsa-miR-1268a, hsa-miR-21-5p, hsa-miR-3672, hsa-miR-4680-5p, hsa-miR-548ay-5p, hsa-miR-548l, hsa-miR-93-3p,
hsa-miR-6873-3p, hsa-miR-6859-3p, hsa-miR-4433a-3p, hsa-miR-320a-3p, hsa-miR-6763-5p, hsa-miR-6777-3p, hsa-miR-3170, hsa-miR-6740-5p, hsa-miR-499b-3p, hsa-miR-296-3p, hsa-miR-487a-3p, hsa-miR-6821-3p, hsa-miR-6499-3p, hsa-miR-6085, hsa-miR-3150a-3p, hsa-miR-5581-5p, hsa-miR-6769b-3p, hsa-miR-1244, hsa-miR-6858-5p, hsa-miR-4691-3p, hsa-miR-3155b, hsa-miR-34c-5p, hsa-miR-18a-3p, hsa-miR-548ah-5p, hsa-miR-4725-3p,
hsa-miR-300, hsa-miR-4691-5p, hsa-miR-449b-3p, hsa-miR-548i, hsa-miR-122-5p, hsa-miR-6790-3p, hsa-miR-3666, hsa-miR-320b, hsa-miR-6832-5p, hsa-miR-199a-3p, hsa-miR-4667-3p, hsa-miR-4325, hsa-miR-92a-1-5p, hsa-miR-5589-5p, hsa-miR-497-5p, hsa-miR-196a-3p, hsa-miR-93-5p, hsa-miR-454-3p, hsa-miR-203b-3p, hsa-miR-6894-5p, hsa-miR-6778-3p, hsa-miR-5189-5p, hsa-miR-498-5p, hsa-miR-3936, hsa-miR-6857-5p,
hsa-miR-7703, hsa-miR-181b-3p, hsa-miR-451a, hsa-miR-585-3p, hsa-miR-34b-3p, hsa-miR-3183, hsa-miR-18b-3p, hsa-miR-128-3p, hsa-miR-196b-5p, hsa-miR-211-5p, hsa-miR-612, hsa-miR-3649, hsa-miR-513a-5p, hsa-miR-4796-3p, hsa-miR-548au-5p, hsa-miR-2110, hsa-miR-3674, hsa-miR-4770, hsa-miR-6849-3p, hsa-miR-660-3p, hsa-miR-513a-3p, hsa-miR-3652, hsa-miR-5693, hsa-miR-216b-5p, hsa-miR-6853-5p,
hsa-miR-92a-3p, hsa-miR-4784, hsa-miR-4726-3p, hsa-miR-559, hsa-miR-4768-3p, hsa-miR-7113-3p, hsa-miR-15b-5p, hsa-let-7b-5p, hsa-miR-4261, hsa-miR-6869-5p, hsa-miR-764, hsa-miR-3155a, hsa-miR-4324, hsa-miR-5190, hsa-miR-133a-3p, hsa-miR-1268b, hsa-miR-6890-3p, hsa-miR-6829-3p, hsa-miR-17-5p, hsa-miR-548b-5p, hsa-miR-544b, hsa-miR-32-5p, hsa-miR-3692-5p, hsa-miR-4286, hsa-miR-6792-3p,
hsa-miR-6764-5p, hsa-miR-548s, hsa-miR-181b-5p, hsa-miR-6831-5p, hsa-miR-3119, hsa-miR-4287, hsa-miR-4778-3p, hsa-miR-20a-5p, hsa-miR-30a-5p, hsa-miR-3157-3p, hsa-miR-526b-3p, hsa-miR-4438, hsa-miR-9-3p, hsa-miR-34a-5p, hsa-miR-133b, hsa-miR-3150b-3p, hsa-miR-378a-3p, hsa-miR-6512-3p, hsa-miR-4732-5p, hsa-miR-449a, hsa-miR-624-5p, hsa-miR-8054, hsa-miR-6817-3p, hsa-miR-370-3p, hsa-miR-7158-3p,
hsa-miR-6856-5p, hsa-miR-483-5p, hsa-miR-6840-3p, hsa-miR-4723-3p, hsa-miR-125a-3p, hsa-miR-6787-3p, hsa-miR-492, hsa-miR-7111-3p, hsa-miR-548ae-5p, hsa-miR-640, hsa-miR-519d-3p, hsa-miR-146a-5p, hsa-miR-6810-5p, hsa-miR-7-5p, hsa-miR-3934-5p, hsa-miR-4695-3p, hsa-miR-6893-3p, hsa-miR-154-3p, hsa-miR-6883-3p, hsa-miR-4435, hsa-miR-301b-3p, hsa-miR-6736-3p, hsa-miR-124-3p, hsa-miR-6864-3p, hsa-miR-6734-3p,
hsa-miR-661, hsa-miR-329-3p, hsa-miR-3605-5p, hsa-miR-766-3p, hsa-miR-5586-3p, hsa-miR-30c-5p, hsa-miR-28-5p, hsa-miR-5003-5p, hsa-miR-584-5p, hsa-miR-4635, hsa-let-7f-1-3p, hsa-miR-4731-5p, hsa-miR-378a-5p, hsa-miR-4639-3p, hsa-miR-19a-3p, hsa-miR-548h-5p, hsa-miR-129-5p, hsa-miR-548w, hsa-miR-4469, hsa-miR-548a-5p, hsa-miR-3927-3p, hsa-miR-548av-5p, hsa-miR-371b-3p, hsa-miR-5001-3p, hsa-miR-224-5p,
hsa-miR-185-3p, hsa-miR-18a-5p, hsa-miR-4252, hsa-miR-548d-5p, hsa-miR-548ad-5p, hsa-miR-6846-3p, hsa-miR-550a-3p, hsa-miR-3187-5p, hsa-miR-548as-5p, hsa-miR-3157-5p, hsa-miR-4689, hsa-miR-6836-3p, hsa-miR-548bb-5p, hsa-miR-6741-3p, hsa-miR-196a-5p, hsa-miR-6808-3p, hsa-miR-19b-3p, hsa-miR-23a-3p, hsa-miR-6773-3p, hsa-miR-519c-3p, hsa-miR-7155-5p, hsa-miR-548c-5p, hsa-miR-375-3p, hsa-miR-548y, hsa-miR-548ar-5p,
hsa-miR-1200, hsa-miR-511-3p, hsa-miR-4703-3p, hsa-miR-181b-2-3p, hsa-miR-143-3p, hsa-miR-6845-3p, hsa-miR-145-5p, hsa-miR-6791-3p, hsa-miR-548ap-5p, hsa-miR-143-5p, hsa-miR-3135b, hsa-miR-873-3p, hsa-miR-6720-5p, hsa-miR-4271, hsa-miR-588, hsa-miR-3616-5p, hsa-miR-424-5p, hsa-miR-26b-5p, hsa-miR-367-3p, hsa-miR-142-5p, hsa-miR-4279, hsa-miR-4772-3p, hsa-miR-7110-3p, hsa-miR-494-3p, hsa-miR-499a-3p,
hsa-miR-6860, hsa-miR-1255a, hsa-miR-101-3p, hsa-let-7a-3p, hsa-let-7b-3p, hsa-miR-548j-5p, hsa-miR-8086, hsa-miR-335-5p, hsa-miR-196b-3p, hsa-miR-6088, hsa-miR-548k, hsa-miR-4643, hsa-miR-6786-3p, hsa-miR-7973, hsa-miR-548am-5p, hsa-miR-448, hsa-miR-4692, hsa-miR-6789-3p, hsa-miR-548ak, hsa-miR-6888-5p, hsa-miR-98-3p, hsa-miR-4659b-3p, hsa-miR-450a-2-3p, hsa-miR-1228-3p, hsa-miR-4253,
hsa-miR-4755-3p, hsa-miR-197-3p, hsa-miR-6780b-5p, hsa-miR-3614-3p, hsa-miR-193b-5p, hsa-miR-519a-3p, hsa-miR-381-3p, hsa-miR-504-5p, hsa-miR-3609, hsa-miR-1470, hsa-miR-4301, hsa-miR-130b-3p
